Walker-Warburg syndrome
Homo sapiens, Enrichr library Rare Diseases AutoRIF Gene Lists

Set type: genes associated with a disease
Resource: https://amp.pharm.mssm.edu/geneshot/

Genes (92):
ALB, ARHGEF1, ARHGEF12, ARX, B3GALNT2, B4GAT1, BROX, C2, C6, CA1, CA3, CCL2, CD68, COIL, COL4A1, COL4A2, COL6A1, CRPPA, DAG1, DCC, DCX, DMD, DOLK, DPM1, DPM2,
DPM3, DYSF, EGF, EOGT, ERG, FAS, FKRP, FKTN, FLI1, FOS, GAL, GAN, GMPPB, GNE, HAP1, HDAC4, HIF1A, HP, KIT, L1CAM, LAMA2, LAMA4, LAMB1, LARGE2, LBR,
LMNA, MACC1, MARCO, MSI1, MYC, NCAN, NES, NPM1, OLAH, PAFAH1B1, PALM, PAX7, PGD, POMGNT1, POMGNT2, POMK, POMT1, POMT2, POR, PRKN, RAB18, RAB3GAP1, RHO, RHOA, RIC8A,
RPE, RXYLT1, SIRT6, SLC2A1, SLC35A1, SOX1, ST14, TCTN3, TMTC3, TNF, TPR, TRIO, TUBB3, VIM, WWP1, YWHAE, YY1
